TG(18:0/18:4(6Z,9Z,12Z,15Z)/18:4(6Z,9Z,12Z,15Z))
Homo sapiens, Harmonizome dataset HMDB Metabolites of Enzymes

Link: http://www.hmdb.ca/metabolites/HMDB45337
Set type: metabolite
Association: protein-metabolite associations by manual literature curation
Measurement: association by literature curation

Genes (34):
- CPT1A (carnitine palmitoyltransferase 1A)
- LPL (lipoprotein lipase)
- PNLIPRP2 (pancreatic lipase related protein 2 (gene/pseudogene))
- LIPE (lipase E, hormone sensitive type)
- LIPC (lipase C, hepatic type)
- LIPG (lipase G, endothelial type)
- LIPF (lipase F, gastric type)
- APOB (apolipoprotein B)
- CETP (cholesteryl ester transfer protein)
- PNLIPRP1 (pancreatic lipase related protein 1)
- APOA4 (apolipoprotein A4)
- CEL (carboxyl ester lipase)
- SLC27A1 (solute carrier family 27 member 1)
- MOGAT1 (monoacylglycerol O-acyltransferase 1)
- MTTP (microsomal triglyceride transfer protein)
- MOGAT2 (monoacylglycerol O-acyltransferase 2)
- PNLIP (pancreatic lipase)
- CES1 (carboxylesterase 1)
- CD36 (CD36 molecule (CD36 blood group))
- DGAT1 (diacylglycerol O-acyltransferase 1)
- MGLL (monoglyceride lipase)
- CPT1B (carnitine palmitoyltransferase 1B)
- APOA1 (apolipoprotein A1)
- LIPA (lipase A, lysosomal acid type)
- PNPLA4 (patatin like domain 4, phospholipase and triacylglycerol lipase)
- P4HB (prolyl 4-hydroxylase subunit beta)
- APOA5 (apolipoprotein A5)
- CPT2 (carnitine palmitoyltransferase 2)
- APOC3 (apolipoprotein C3)
- PNPLA3 (patatin like domain 3, 1-acylglycerol-3-phosphate O-acyltransferase)
- DGAT2 (diacylglycerol O-acyltransferase 2)
- PLB1 (phospholipase B1)
- MOGAT3 (monoacylglycerol O-acyltransferase 3)
- APOE (apolipoprotein E)
